Organism: Homo sapiens
Source: Human Phenotype Ontology gene annotations

Genes with this phenotype in their diseases (9):
- CITED2 (Cbp/p300 interacting transactivator with ED-rich tail 2): Atrial septal defect, sinus venosus type (ORPHA:99105, occasional)
- EMD (emerin): dilated cardiomyopathy 3C (OMIM:301163, 1/1)
- GJA5 (gap junction protein alpha 5): atrial standstill 1 (OMIM:108770)
- KCNA5 (potassium voltage-gated channel subfamily A member 5): atrial fibrillation, familial, 7 (OMIM:612240, 16/20)
- KCNE2 (potassium voltage-gated channel subfamily E regulatory subunit 2): familial atrial fibrillation 4 (OMIM:611493, 10/10)
- NAA10 (N-alpha-acetyltransferase 10, NatA catalytic subunit): Ogden syndrome (OMIM:300855, 1/8)
- NRAS (NRAS proto-oncogene, GTPase): Noonan syndrome 6 (OMIM:613224, 1/11)
- SCN5A (sodium voltage-gated channel alpha subunit 5): dilated cardiomyopathy 1E (OMIM:601154)
- TTN (titin): dilated cardiomyopathy 1G (OMIM:604145)

Phenotype: Premature atrial contractions
A type of cardiac arrhythmia with premature atrial contractions or beats caused by signals originating from ectopic atrial sites.
Identifier: HP:0006699
Synonyms: Atrial ectopic beats; Atrial premature complex; Ectopic supraventricular rhythms; PACs; Premature supraventricular beats
Parent terms: is a Supraventricular arrhythmia
